Organism: Danio rerio
Source: FishEnrichr library Phenotype GeneRIF Predicted zscore
Set type: genes predicted for the term from their co-expression with genes already linked to it

Genes (75):
- ddx39ab (DExD-box helicase 39Ab)
- pou5f3 (POU domain, class 5, transcription factor 3)
- fzd7b (frizzled class receptor 7b)
- plxnb2a.1 (plexin b2a, tandem duplicate 1)
- fbl (fibrillarin rRNA 2'-O-methyltransferase)
- dkc1 (dyskerin pseudouridine synthase 1)
- vgll4l (vestigial like 4 like)
- mapk14a (mitogen-activated protein kinase 14a)
- ctnna1 (catenin alpha 1)
- stm (starmaker)
- elavl1a (ELAV like RNA binding protein 1a)
- asb11 (ankyrin repeat and SOCS box containing 11)
- wls (Wnt ligand secretion mediator)
- gspt1l (G1 to S phase transition 1, like)
- her1 (hairy-related 1)
- nipblb (NIPBL cohesin loading factor b)
- smo (smoothened, frizzled class receptor)
- snu13b (SNU13 homolog, small nuclear ribonucleoprotein b (U4/U6.U5))
- apela (apelin receptor early endogenous ligand)
- mych (myelocytomatosis oncogene homolog)
- ssrp1a (structure specific recognition protein 1a)
- prickle1b (prickle homolog 1b)
- dvl2 (dishevelled segment polarity protein 2)
- akap12b (A-kinase anchoring protein 12b)
- snai1a (snail family zinc finger 1a)
- fgfr1a (fibroblast growth factor receptor 1a)
- wnt5b (wingless-type MMTV integration site family, member 5b)
- sox3 (SRY-box transcription factor 3)
- hdac1 (histone deacetylase 1)
- arf5 (ADP-ribosylation factor 5)
- tbx16 (T-box transcription factor 16)
- ccnd1 (cyclin D1)
- cdt1 (chromatin licensing and DNA replication factor 1)
- gpc4 (glypican 4)
- vox (ventral homeobox)
- cyp26a1 (cytochrome P450 family 26 subfamily A member 1)
- ncaph (non-SMC condensin I complex, subunit H)
- ddx27 (DEAD-box helicase 27)
- ttk (ttk protein kinase)
- yap1 (Yes1 associated transcriptional regulator)
- itga5 (integrin subunit alpha 5)
- tdgf1 (teratocarcinoma-derived growth factor 1)
- sox11b (SRY-box transcription factor 11b)
- tp53 (tumor protein p53)
- bms1 (BMS1 ribosome biogenesis factor)
- rac1a (Rac family small GTPase 1a)
- etv4 (ETS variant transcription factor 4)
- arf1 (ARF GTPase 1)
- rbmx (RNA binding motif protein X-linked)
- sfrp1a (secreted frizzled-related protein 1a)
- id1 (inhibitor of DNA binding 1, HLH protein)
- esco2 (establishment of sister chromatid cohesion N-acetyltransferase 2)
- ehd1b (EH domain containing 1b)
- amotl2a (angiomotin like 2a)
- slc43a1a (solute carrier family 43 member 1a)
- ezh2 (enhancer of zeste 2 polycomb repressive complex 2 subunit)
- eve1 (even-skipped-like1)
- ephb4b (eph receptor B4b)
- ctcf (CCCTC-binding factor (zinc finger protein))
- ajuba (ajuba LIM protein)
- dtl (denticleless E3 ubiquitin protein ligase adapter)
- her7 (hairy and enhancer of split related-7)
- ror2 (receptor tyrosine kinase-like orphan receptor 2)
- sall4 (spalt-like transcription factor 4)
- cxcr4a (C-X-C motif chemokine receptor 4a)
- brd2a (bromodomain containing 2a)
- gdf3 (growth differentiation factor 3)
- pnn (pinin, desmosome associated protein)
- metap2b (methionyl aminopeptidase 2b)
- hcfc1a (host cell factor C1a)
- sae1 (SUMO1 activating enzyme subunit 1)
- ryk (receptor like tyrosine kinase)
- smarca4a (SWI/SNF related BAF chromatin remodeling complex subunit ATPase 4a)
- snw1 (SNW domain containing 1)
- rarab (retinoic acid receptor, alpha b)

Gene set: embryonic cleavage
